Organism: Drosophila melanogaster
Source: FlyEnrichr library GO Biological Process GeneRIF Predicted zscore
Set type: genes predicted for the term from their co-expression with genes already linked to it

Genes (20):
- asl (asterless)
- Caf1-55 (Chromatin assembly factor 1, p55 subunit)
- cav (caravaggio)
- Cdc6 (Cell division cycle 6)
- Chro (Chromator)
- CoRest (CoRest)
- Cul1 (Cullin 1)
- FLASH (FLICE-associated huge protein)
- Kebab (Kinetochore and EB1 associated basic protein)
- mbt (mushroom bodies tiny)
- Mcm10 (Minichromosome maintenance 10)
- Nlp (Nucleoplasmin)
- pea (peanuts)
- polo (polo)
- Prp40 (pre-mRNA processing factor 40)
- Rox8 (Rox8)
- Sfmbt (Scm-related gene containing four mbt domains)
- Spc25 (Spc25)
- sstn (stepping stone)
- SuUR (Suppressor of Under-Replication)

Gene list: regulation of mitotic nuclear division (GO:0007088)
